stoma
Caenorhabditis elegans, WormBase anatomy annotations

Portion of the digestive tract between the oral opening and the definitely tri-radiate beginning of the esophagus (pharynx).

Identifier: WBbt:0008374
Parent terms: is a Anatomy; part of digestive tract
Child terms with annotated genes: buccal cavity (7)

Genes expressed here (3):
- aly-2 (Chromatin target of PRMT1 protein C-terminal domain-containing protein): WBPaper00041419
- egl-27 (Egg-laying defective protein 27;GATA-type domain-containing protein): WBPaper00041419
- nhr-1 (Nuclear hormone receptor family member nhr-1;Nuclear receptor domain-containing protein): WBPaper00066710

Further genes annotated to more specific terms (7):
abu-14, egl-26, ida-1, lap-1, unc-59, unc-71, ZK899.2
